Golgi to plasma membrane protein transport
Danio rerio, Gene Ontology annotations

The directed movement of proteins from the Golgi to the plasma membrane in transport vesicles that move from the trans-Golgi network to the plasma membrane. Golgi to plasma membrane transport precedes exocytosis.

Identifier: GO:0043001
Parent terms: is a Golgi to plasma membrane transport; is a protein transport; is a establishment of protein localization to plasma membrane; is a protein localization to plasma membrane
Aspect: biological process
Evidence codes: IBA biological aspect of ancestor; IEA electronic annotation

Genes annotated directly (1):
- blzf1 (basic leucine zipper nuclear factor 1): involved in, IEA; IBA

Genes annotated directly: involved in, IBA (8):
- arfrp1 (ARF related protein 1)
- golph3b (golgi phosphoprotein 3b)
- nsfa (N-ethylmaleimide-sensitive factor a)
- phaf1 (phagosome assembly factor 1)
- prepl (prolyl endopeptidase like)
- rab34b (RAB34, member RAS oncogene family b)
- sys1 (SYS1 golgi trafficking protein)
- vamp7 (vesicle associated membrane protein 7)
